# positive regulation of natural killer cell mediated cytotoxicity

Organism: Sus scrofa
Source: Gene Ontology annotations
Aspect: biological process
Evidence codes: IBA biological aspect of ancestor; IEA electronic annotation; ISS sequence or structural similarity

Any process that activates or increases the frequency, rate or extent of natural killer cell mediated cytotoxicity.

Genes annotated directly (8):
- IL21 (interleukin 21): involved in, IBA; IEA
- LOC100519314 (killer cell lectin-like receptor subfamily E member 1): involved in, IBA
- RASGRP1 (RAS guanyl releasing protein 1): involved in, IBA; IEA
- KLRK1 (killer cell lectin like receptor K1): involved in, IEA; IBA; ISS
- KLRD1 (killer cell lectin like receptor D1): involved in, IBA; IEA
- LOC100523789 (NKG2-A/NKG2-B type II integral membrane protein): involved in, IBA
- NCR3 (natural cytotoxicity triggering receptor 3): involved in, IEA; IBA
- LOC106507518 (natural killer cells antigen CD94): involved in, IBA

Genes annotated directly: involved in, IEA (7):
AP1G1 CADM1 CD226 IL12A LAMP1 PIK3C3 SLAMF6

Further genes annotated to more specific terms (1):
IL12B

Identifier: GO:0045954
Synonyms: positive regulation of natural killer cell mediated cell death; positive regulation of natural killer cell mediated cell killing; positive regulation of NK cell mediated cell death; positive regulation of NK cell mediated cell killing; positive regulation of NK cell mediated cytotoxicity; up regulation of natural killer cell mediated cytotoxicity
Parent terms: is a positive regulation of leukocyte mediated cytotoxicity; is a positive regulation of natural killer cell mediated immunity; is a regulation of natural killer cell mediated cytotoxicity
Regulates: positively regulates natural killer cell mediated cytotoxicity
Child terms with annotated genes: positive regulation of natural killer cell mediated cytotoxicity directed against tumor cell target (3); susceptibility to natural killer cell mediated cytotoxicity (1); positive regulation of natural killer cell degranulation (2)
